# synaptic vesicle fusion to presynaptic active zone membrane

Organism: Macaca mulatta
Source: Gene Ontology annotations
Aspect: biological process
Evidence codes: IBA biological aspect of ancestor; IEA electronic annotation

Fusion of the membrane of a synaptic vesicle with the presynaptic active zone membrane, thereby releasing its cargo neurotransmitters into the synaptic cleft.

Genes annotated directly (2):
- PRRT2 (proline rich transmembrane protein 2): involved in, IBA; IEA
- STX1B (syntaxin 1B): involved in, IBA; IEA

Genes annotated directly: involved in, IBA (7):
- SNAP23 (synaptosome associated protein 23)
- SNAP25 (synaptosome associated protein 25)
- SNAP29 (synaptosome associated protein 29)
- SNAP47 (synaptosome associated protein 47)
- STX11 (syntaxin 11)
- STX19 (syntaxin 19)
- STX2 (syntaxin 2)

Identifier: GO:0031629
Synonyms: synaptic vesicle fusion to pre-synaptic membrane; synaptic vesicle fusion to presynaptic membrane
Parent terms: is a synaptic vesicle membrane organization; is a vesicle fusion to plasma membrane; part of synaptic vesicle exocytosis
